Organism: Homo sapiens
Source: Probes & Drugs

Targets (8):
- ANXA1 (annexin A1): agonist
- AR (androgen receptor): biochemical pActivity 5.37
- ARHGAP35 (Rho GTPase activating protein 35): biochemical pActivity 8.71
- HSD11B2 (hydroxysteroid 11-beta dehydrogenase 2): inhibitor
- HSD3B1 (hydroxy-delta-5-steroid dehydrogenase, 3 beta- and steroid delta-isomerase 1): inhibitor
- NR3C1 (nuclear receptor subfamily 3 group C member 1): agonist; biochemical pActivity 8.1; drug target
- NR3C2 (nuclear receptor subfamily 3 group C member 2): biochemical pActivity 8.53
- PGR (progesterone receptor): biochemical pActivity 7.38

Compound: HYDROCORTISONE BUTYRATE
